reticulate acropigmentation of Kitamura
Homo sapiens, Alliance of Genome Resources disease annotations

A pigmentation disease characterized by lesions that initially arise as letiginous, hyperpigmented macules in a reticular pattern on the dorsal aspect of the hands and feet. Over time, lesions may spread proximally and may darken; palmoplantar pitting and dermatoglyphic disruption may also be present.

Identifier: DOID:0060258
Synonyms: Acropigmentatio Reticularis; Kitamura Reticulate Acropigmentation; RAK; RAPK; Reticulate Pigmentation of Kitamura; RPK
Parent terms: is a Dowling-Degos disease
Evidence codes: IAGP association of genotype and phenotype

Associated genes (1):
- ADAM10 (ADAM metallopeptidase domain 10): implicated, IAGP
